ACTR2 (activin A receptor type 2A)
Homo sapiens, KEA3, NetworKIN library

Content: substrates predicted by NetworKIN

Predicted substrates (77):
- ACTR1B (actin related protein 1B)
- ACVR1 (activin A receptor type 1)
- ACVRL1 (activin A receptor like type 1)
- ADRA2A (adrenoceptor alpha 2A)
- AHSG (alpha 2-HS glycoprotein)
- ALK (ALK receptor tyrosine kinase)
- BMPR2 (bone morphogenetic protein receptor type 2)
- BRCA1 (BRCA1 DNA repair associated)
- CAND1 (cullin associated and neddylation dissociated 1)
- CAV1 (caveolin 1)
- CDH1 (cadherin 1)
- CHAT (choline O-acetyltransferase)
- COL5A3 (collagen type V alpha 3 chain)
- CREB1 (cAMP responsive element binding protein 1)
- CSN2 (casein beta)
- CTNNA1 (catenin alpha 1)
- CTNNB1 (catenin beta 1)
- ENG (endoglin)
- EP300 (EP300 lysine acetyltransferase)
- FGF2 (fibroblast growth factor 2)
- FYN (FYN proto-oncogene, Src family tyrosine kinase)
- GATA4 (GATA binding protein 4)
- GDF2 (growth differentiation factor 2)
- GLI1 (GLI family zinc finger 1)
- HDAC1 (histone deacetylase 1)
- HSPA4 (heat shock protein family A (Hsp70) member 4)
- INHA (inhibin subunit alpha)
- LCK (LCK proto-oncogene, Src family tyrosine kinase)
- LYN (LYN proto-oncogene, Src family tyrosine kinase)
- MAGI2 (membrane associated guanylate kinase, WW and PDZ domain containing 2)
- MAP3K7 (mitogen-activated protein kinase kinase kinase 7)
- MEN1 (menin 1)
- NCOA3 (nuclear receptor coactivator 3)
- NEDD4L (NEDD4 like E3 ubiquitin protein ligase)
- PARD6A (par-6 family cell polarity regulator alpha)
- PDCD4 (programmed cell death 4)
- PDS5B (PDS5 cohesin associated factor B)
- PEX1 (peroxisomal biogenesis factor 1)
- PML (PML nuclear body scaffold)
- PPM1A (protein phosphatase, Mg2+/Mn2+ dependent 1A)
- PRICKLE1 (prickle planar cell polarity protein 1)
- PTEN (phosphatase and tensin homolog)
- RALA (RAS like proto-oncogene A)
- RALBP1 (ralA binding protein 1)
- RAP1B (RAP1B, member of RAS oncogene family)
- RND3 (Rho family GTPase 3)
- RNF11 (ring finger protein 11)
- RNF168 (ring finger protein 168)
- RNF20 (ring finger protein 20)
- SDC2 (syndecan 2)
- SIRT1 (sirtuin 1)
- SLC18A3 (solute carrier family 18 member A3)
- SMAD1 (SMAD family member 1)
- SMAD2 (SMAD family member 2)
- SMAD3 (SMAD family member 3)
- SMAD5 (SMAD family member 5)
- SMAD6 (SMAD family member 6)
- SMAD9 (SMAD family member 9)
- SOX9 (SRY-box transcription factor 9)
- SP1 (Sp1 transcription factor)
- SPP1 (secreted phosphoprotein 1)
- SPP2 (secreted phosphoprotein 2)
- SPTBN1 (spectrin beta, non-erythrocytic 1)
- SRC (SRC proto-oncogene, non-receptor tyrosine kinase)
- STAMBP (STAM binding protein)
- SYNJ2 (synaptojanin 2)
- SYNJ2BP (synaptojanin 2 binding protein)
- TAB2 (TGF-beta activated kinase 1 (MAP3K7) binding protein 2)
- TAB3 (TGF-beta activated kinase 1 (MAP3K7) binding protein 3)
- TCAP (titin-cap)
- TCF7L2 (transcription factor 7 like 2)
- TGFBR1 (transforming growth factor beta receptor 1)
- TRIM33 (tripartite motif containing 33)
- UBE4B (ubiquitination factor E4B)
- VIM (vimentin)
- WWP1 (WW domain containing E3 ubiquitin protein ligase 1)
- ZFYVE16 (zinc finger FYVE-type containing 16)
